Breast - Breast myoepithelial cells (cell type enriched in tissue)
Homo sapiens, Human Protein Atlas

Genes (125):
PPP1R12B NOL4 TSPAN2 PAMR1 SH3TC2 WIPF3 LAMC2 SFN MYLK IL17RE MID1 AOPEP NRG1 FBXL22 DENND2B KY DMD NSG1 ACTA2 NUDT11 TRIM29 SH3BGR IL1RAPL2 FBXO34 SDK2
P3H2 COL4A6 KRT14 KCNH3 ADORA2B CLDN19 TLE4 CIMAP3 SEMA3D HSPA4L MEGF10 ITGA2 CXCL14 SYNM DKK3 ACOT11 SLC2A9 RNASE7 SOSTDC1 NIBAN1 CNN1 ACTN1 DDX59 S100A2 ITGA3
RBM38 RBBP8 SINHCAF AMIGO2 SDC1 CSRP1 SPEG ANO1 UNC5C ARHGEF28 PRKCI BARD1 NCALD WNT3A KCNQ5 FAT1 COL8A2 DEPTOR HAS3 SPMIP8 SCN5A SLC47A2 ZNF365 FGFR2 PDE1C
AKAP6 IRF6 MYH11 MRTFA PRNP KRT9 PDLIM3 TANK SLC45A3 IFFO2 DSC3 PHF13 IL34 NTRK2 NFASC KRT5 TUBB2B LAMB3 DUOX1 WLS NPTN MTUS2 NAALADL2 ST6GALNAC2 PTGFRN
MAML2 NECTIN1 PLCH2 SLMAP EPHB1 SH3RF2 SLC2A12 ARSJ GALNT5 TGFB2 DST PCYT1B TASP1 SERPINB5 STK26 KRT17 COL17A1 METAP1 FHOD3 PER2 PCDH7 CD200 PDZD4 ST6GALNAC5 FERMT1
